Organism: Sus scrofa
Source: Gene Ontology annotations
Aspect: cellular component
Evidence codes: IEA electronic annotation

Genes annotated directly: part of, IEA (5):
RARRES2, CXCL8, CMKLR2, DRD1, ACKR1

Further genes annotated to more specific terms (12):
RAMP2, RAMP3, RAMP1, CALCRL, GABBR1, GABBR2, CALCR, TAS1R2, TAS1R3, GRM1, SSTR2, GPR156

GO term: G protein-coupled receptor complex
A protein complex that contains G protein-coupled receptors.
Identifier: GO:0097648
Synonyms: G-protein coupled receptor complex
Parent terms: is a plasma membrane signaling receptor complex
Child terms with annotated genes: G protein-coupled receptor dimeric complex (10); calcitonin family receptor complex (5)
